microRNA set: mir-485
Species: Rattus norvegicus
Database: miEAA, miRBase Family precursor

microRNAs (1):
- rno-mir-485
